Relations of Homo sapiens SNHG4 in curated interaction databases, through Pathway Commons

SNHG4 interacts with HNRNPH1 (BioGRID) [PMID 26760575]; HNRNPL (BioGRID) [PMID 28611215]; MOV10 (BioGRID) [PMID 22658674].